ARL3 (Homo sapiens): relations recorded in MSigDB transcription factor motif sets

ARL3 has its expression controlled by AHR; CEBPD; GTF3A; HMGA1; HNF1A; LEF1; MAX; MEIS1; MYC; PAX2; PAX5; SP1; STAT6; VSX1; ZHX2.